INTS5
Homo sapiens, Harmonizome dataset Pathway Commons Protein-Protein Interactions

integrator complex subunit 5. INTS5 is a subunit of the Integrator complex, which associates with the C-terminal domain of RNA polymerase II large subunit (POLR2A; MIM 180660) and mediates 3-prime end processing of small nuclear RNAs U1 (RNU1; MIM 180680) and U2 (RNU2; MIM 180690) (Baillat et al., 2005 [PubMed 16239144]).[supplied by OMIM, Mar 2008] (NCBI Entrez Gene Database, 80789)

Link: http://www.ncbi.nlm.nih.gov/gene/80789
Set type: interacting protein
Association: protein-protein associations from low-throughput or high-throughput protein-protein interaction data
Measurement: association by data aggregation

Genes (153):
CEBPZ, TMEM33, PRKDC, LRPPRC, ATP2A2, SLC27A4, INTS15, XRCC6, RHOT2, POLR2A, DOCK8, XRCC5, IMPA1, MYO1B, INTS2, CTNNB1, NABP2, PARP1, EFTUD2, HNRNPU, DHCR7, NRF1, TCERG1, L3MBTL3, SLC25A3,
RPS3, HSPA6, ENOX2, INTS9, HELLS, TRIM23, IMMT, PPP2R1A, EEF1A1, PPP2CB, GPAM, RB1, NAT10, DDB1, AKAP8, TCF7L2, SFMBT1, NOTCH3, SEM1, ZNF592, POLG, AHCTF1, NUP93, SLC16A3, ZNF148,
POLR2G, LBR, RHOT1, NOC2L, HADHA, SHOC2, CLASP1, DDX41, ZC3H11A, PMM1, CTNNA1, HLTF, ATP1A1, SLC25A6, DHX33, KRT1, TECR, NUCLEOLIN, HSPA5, NUMA1, INTS3, TFRC, MYBBP1A, MATR3, GPD2,
CPT1A, UBD, MSH2, ITGB1, INTS8, MSH6, PGAP1, INTS1, ADGRF5, MYO6, NAIF1, RFC1, DHX9, POLR2D, GTPBP2, KDM1A, WRN, KAT2A, ZNF687, INTS4, INTS7, POLR2H, RAB13, ZNF300, CCDC9,
UBA52, POLR2B, POLR2E, INTS13, POLR2J, SMARCA1, NUP98, MYO1C, POLR2C, KRT14, RBSN, ZMYND8, SEC61A1, NOLC1, E2F3, PPP2R1B, SUN2, NCAPG, TRRAP, SCD, SLC25A4, HSPA9, SLC25A5, DDX21, TRIM28,
NUP205, INTS6, NDUFS1, ACADS, RPS27L, AFG3L2, POLR2L, INTS12, STT3A, LMNA, SP1, ALPI, ZBED4, INTS11, ATAD3A, INTS10, SLC25A10, PCLO, INTS14, NPLOC4, INTS6L, NABP1, SMPD4, AGPAT5, SLC2A1,
ALB, TNXB, KRT9
